histone-dependent DNA binding (GO:0099077)
Homo sapiens, miEAA, GO Annotations indirect mature

microRNAs (23):
hsa-miR-3157-3p hsa-miR-520g-3p hsa-miR-4527 hsa-miR-4312 hsa-miR-4796-3p hsa-miR-1915-5p hsa-miR-874-3p hsa-miR-3677-5p hsa-miR-3926 hsa-miR-548q hsa-miR-8063 hsa-miR-2276-3p hsa-miR-548s hsa-miR-518a-5p hsa-miR-4793-5p hsa-miR-520h hsa-miR-6741-5p hsa-miR-4772-3p hsa-miR-6886-3p hsa-miR-527 hsa-miR-6503-5p hsa-miR-938 hsa-miR-34c-5p
